Organism: Homo sapiens
Source: ChEA3 tissue library, cervix
Content: genes co-expressed with the factor in samples of this tissue

Co-expressed genes (300):
CHST8, HMX2, HMX3, CRLF1, TBX15, CCDC185, PROC, LHX9, SLCO1B1, ARMCX2, KCNH1, HTR2C, ADRA2A, FAM133A, ACKR3, C5orf46, NKX3-2, COL4A4, GRM8, SPINK6, RP11-686D22.10, HS6ST3, FLNA, MFAP2, EDIL3,
FAM13C, RP1-290F12.3, EPHX1, RP1-85D24.3, FRAS1, RP11-599B13.6, HSPA8P4, C6, TRIM16L, COL5A1, GGT4P, RP11-411B10.4, MEIS3P1, ZAR1, CNR1, ZNF503, CDKN2C, COL4A3, TNFRSF11B, NXPH2, TUB, PITX2, NKAIN3, PTX4, CTBP2P6,
PCDHAC2, MEGF9, TNFRSF19, TMEM59L, NELL2, CH17-8C20.4, RP11-341D18.5, NPAS4, STAC2, YAP1P1, IGSF10, GABRG2, DLX5, AC124312.1, LSS, GU182360.3, TUSC1, TMEM74, LDOC1, DPY19L2P4, TSSK5P, CCND3, FBXO32, ACLY, RP11-144O23.8,
BX842568.4, RP11-1267H10.2, WNT5A, SLC35D3, ACAT2, ROBO2, KIR3DP1, ADAMTS3, NQO1, GPC1, RP11-434D2.10, AC087350.1, COL3A1, ESPNL, BX842568.2, PRR9, CTD-2014N11.3, INSM1, PALM2AKAP2, SHISA3, ACTN4, AKR1C4, IGFL1P1, HTRA3, NMU,
TSPAN3, RP11-527L4.9, PGRMC2, SLC10A4, BMPER, CDH2, PABPC4L, RPL12P30, LRP11, CCDC34, GLIS1, ITGA11, ANOS1, TRIM16, PLAGL1, FDPS, EPHA3, PAX4, CTC-295J13.3, LRRC24, GGT7, SNX12, AKR1C2, TMEM97, ADGRL2,
FOXQ1, STAC, SSTR1, GGT2P, PDX1, ATXN10, MZT2B, CDX2, SLAIN1, MAP7D2, TKT, SCARA3, SCX, SCT, RP11-93M12.1, RP11-434H6.2, HS6ST2, CTD-2138O14.1, A3GALT2, MTATP6P21, LYPD1, ATP9A, GOLPH3, RP11-347H15.3, SOHLH1,
CUEDC1, PPIC, SLC35F3, RP11-125O5.2, FADS2, B4GALT1, CYP51A1, OXCT1, ALDH3A1, SPINK13, NAT14, CELSR3, TMEFF2, RP11-361F15.5, PTMS, DHCR7, ERG28, PMVK, RP1-85D24.1, ASPH, RP11-746P2.5, CERK, BMF, ECE1, SLC44A5,
KLHL1, BHLHA15, RPS27P16, ERVV-2, MYO10, ICMT, ADAM20P2, SLC16A9, RP11-666O2.4, CACNA2D1, PLCXD3, CRIP3, GU182355.5, KIF26A, ADAD1, CCN3, FSTL1, PRDM6, CT47A1, RP11-27I1.6, ZNF428, TARS2P1, LAMA4, RP11-439M15.1, P3H3,
PGD, COX4I1P2, ADAMTS8, PIK3R3, NDUFA3P1, LMO1, NAPA, IGFL3, SCD, RTL3, GALNT1, ARPC4, ZNF469, POU3F2, SP8, NDUFS6, HNRNPUL2-BSCL2, CTBP2P4, TADA3, DTYMK, RP11-314N2.2, PRMT6, DND1, H2AZ2, ALDH3A2,
FAM43B, RP11-730B22.1, TAS2R10, LRRC15, DAB1, JPH1, CNTNAP1, UGT1A9, GALNT10, STK32B, TAS2R8, RP11-126O22.2, GULP1, NPR3, PLA2G4A, IKBKGP1, SLC9A6, EPHA6, FN3KRP, OR51G2, CXXC5, LYPD6B, HNRNPAB, CGREF1, KRTAP4-16,
CT47B1, HTRA1, ZNF703, ANO3, KLHL13, TGFBI, RP11-874G11.1, OR10H2, APCS, GKN3P, C1QTNF3, PAPPA2, CDKN2A, NMB, C4orf17, PCSK9, NGF, RAET1G, TAS1R2, SH3BP4, RP11-344A7.1, FBXL3, GABRB1, MEF2A, COPZ2,
SLC2A13, MXD4, CCDC188, ENDOG, WNT7B, TGFB1I1, SAMD11, ARSB, GRIK2, KCNK1, PRXL2B, NEU4, PRAMEF22, MRAP2, PGRMC1, NACC2, TSPY5P, CRYAA, OR2AM1P, CRTAC1, KHDRBS3, PANX2, GCLM, EHD2, SEL1L3

Transcription factor: EN1 (engrailed homeobox 1)
